# GO0048070 regulation of developmental pigmentation

Organism: Mus musculus
Source: miEAA, miRWalk GO mature

microRNAs (25):
mmu-miR-106b-5p mmu-miR-10a-5p mmu-miR-149-5p mmu-miR-15a-5p mmu-miR-16-5p mmu-miR-17-5p mmu-miR-181a-1-3p mmu-miR-181a-5p mmu-miR-195a-5p mmu-miR-210-3p mmu-miR-21a-5p mmu-miR-221-3p mmu-miR-222-3p mmu-miR-24-3p mmu-miR-29b-3p mmu-miR-30e-5p mmu-miR-340-5p mmu-miR-34a-5p mmu-miR-34c-5p mmu-miR-449a-5p mmu-miR-494-3p mmu-miR-497a-5p mmu-miR-503-5p mmu-miR-541-5p mmu-miR-9-5p
